Organism: Mus musculus
Source: ChIP-Atlas target genes
Method: ChIP-seq peaks within 1 kb of the transcription start site, averaged over public experiments; at most 1,000 genes are listed

Genes ranked by mean peak score (1000):
Hoxd4, Krt222, Atic, Zdhhc7, Stra6l, Fzd10, Hdx, Hoxa4, Arfgef1, Hoxd3, Prdm13, Sntb2, Wdr47, Myo10, Trim2, St3gal2, Hoxc5, Gnat3, Hoxb4, Slc39a11, Dct, Hoxc6, Psd3, Hoxb8, Tmem87b,
Tcim, Art3, Hoxd9, Zkscan1, Pitrm1, Ttr, Nr6a1, Hsdl2, Gpr15lg, Ntaq1, Cacna1c, Hoxc4, Fgfr3, Hes3, Gcnt2, Ajuba, Rgs5, Pum1, Klhl5, Phc2, Abca16, Agk, H4c11, Sertad2, Iqgap1,
Smim11, Atp5mc2, Fbxl2, Polr3gl, Lama3, Ptger2, Spp2, Crb1, Tmco5a, Med13l, Kcnip2, Alyref2, Arpin, Mbnl1, Slc25a39, Col5a2, Schip1, Odf1, Or13a20, Gypa, Oacyl, Jakmip2, Shroom2, Mrpl22, Greb1,
Fer, Elavl4, Aven, Cox8c, Mad2l2, Draxin, Papss1, Acot7, Tti2, Zfp42, Pik3c2g, Mrps18c, Helq, Prame62, Stk33, Slc8a1, Sgms1, Krt84, Srbd1, Zfp663, Rbm47, Celf4, Or14a257, Ppm1e, Krt85,
Krt83, Limch1, LTO1, Hmcn1, Slc39a2, Ubl3, Mug1, Dtnbp1, Cdh9, H6pd, Zeb2, Rcan2, C6, Eps8, Pdp2, Scn1a, Pou2f1, Aktip, Hoxb5, Mttp, Slc30a4, Dnah5, Abca6, Zmynd8, Cc2d2b,
Dcn, Stox2, Coq10a, Tanc1, Or5m13b, Ate1, Zup1, Oxnad1, Dph3, Raet1e, Raet1a, Hoxd8, Or1f12, Crp, Spag9, Nup107, Ranbp9, Dram2, Cept1, Rnf103, Nsmce3, Kbtbd12, Cmtr1, Kcnv2, 1700011L22Rik,
Fam181a, Fmo2, Nepn, Or8c20, Hoxa5, Tgif1, Pla2g4a, Hoxa11, Wfdc15a, Smad4, Zar1, Atg4c, Gask1b, Reln, Sgpp1, Rasgef1c, Zc3h12c, Tmem154, Zfp781a, Nell2, Sh3pxd2a, Lpar4, Tlk1, Zfp933, Krt82,
Apcs, Selenoi, Insyn2b, Ngef, Neu2, Myl2, Cyp4f17, Spg7, Pth1r, Slc35f5, Lysmd3, Or8u10, Cdk15, Tpd52l2, Dhrs3, Radil, Hoxb7, Skida1, Akap9, Lyrm9, Cxxc4, Ccdc60, Frg1, Msl3l2, Kmt5c,
Krt2, Psmd9, Shisa2, Clasp2, Tmem181a, Timm8a1, Bdnf, 1810010H24Rik, Vps36, Tgfbrap1, AI597479, Vamp9, Shisa3, Dennd1b, Nck2, Dao, Tshz3, Snx6, Wdr49, Sptlc2, Dusp4, Gcnt4, Meig1, Pjvk, Homer1,
Prkacb, Smarcad1, Srxn1, Hand2, Engase, Crem, Meis2, Btc, Tspyl3, Tex14, Supt6, Htr2b, Fmo9, Dennd11, Zdhhc21, Ptprz1, Sesn1, Nr2f1, BC048671, Sox6, Serinc5, Gucy2c, Ifit2, Rfx6, Prok2,
Rock2, Nrxn1, Slc9a6, Fam174b, Prrx1, Ctnnd1, Apoo, Ercc5, Degs1, Ccng2, Wdr6, Serpinb8, Frmd4a, Gm14092, Fez1, Hnrnpd, Ergic3, 6430550D23Rik, Rps23, Sdf2, Gm4791, Poglut3, Ift22, Egr2, Calml4,
Cep57l1, Fbln1, 1700067K01Rik, Vmn2r117, Prss44, Mast2, Runx1t1, Nfatc2, Ttc21b, Baz1a, Pik3r1, Zfp64, Cux1, Etv3, Gdnf, Tmtc2, Tlx3, Gm3667, Snx5, Mgme1, Gpr137b, Cbfa2t2, Angpt1, Zfp608, Armcx4,
4930550C14Rik, Robo2, Tagln3, Spock3, Eif5, Zfp512, Maob, Hoxa2, Rnmt, Mims1, Arg1, P4ha2, Mutyh, Tcp11l1, Hoxb13, Ndst4, Ppm1b, Smarca2, Hoxb3, Pnrc1, Adh4, Rnf43, Osbpl1a, Rpap2, Glmn,
Kif13a, Sos1, Palld, Percc1, Tbc1d1, Arsg, Grcc10, Zbtb5, C2cd5, Maf, Dusp5, Edn1, Apcdd1, Spock2, Mn1, Cpsf4l, Arl15, Clnk, Mtf2, Scfd1, Gspt1, Sik3, Pafah1b2, Lrrc15, Tmem178,
Rfx4, Spink7, Vwde, Or52ab7, Sema6d, Pnma8a, Arln, Scgn, Dusp6, Cdh12, Tcf20, Arhgap10, Mgat5, 2310061I04Rik, Zscan20, Podxl, Agmat, Rag2, Sis, Sema3c, Pde7a, Cdhr3, Nebl, Elmo2, Btbd8,
Lrrc70, Odam, Tas2r114, Otud7a, Tent2, Nrarp, Pgbd5, Akap7, Hs3st3b1, Aff4, Cplx2, Mid1, Phactr2, Cryzl2, Ing3, Cox20, Uck2, Insm1, Gata4, Rps11, Gpr176, Gm527, Vil1, Nr4a2, Prdm12,
Tal2, Sp8, Prune2, Gprc5c, Faim, Map4k5, Atl1, Dnaaf9, Nfyc, Med25, Zfp580, Fam32a, Fgd4, Gtpbp1, Ptf1a, Gm4861, Prdm16, Echdc1, Lars2, Mapk6, Ccdc174, Zfp282, Cytip, Foxd3, Colec12,
Tecrl, Lrrtm2, Arhgap36, Zbtb18, Minar2, Arhgap15, Rbm20, Hoxa9, St3gal5, Msi1, Hes1, Sumf1, Mllt10, Rapgef6, Fmo1, N4bp2, Sdr42e1, Slc10a4, Glipr1l1, Vwa8, Bin3, Cmas, Spmip7, Pbx1, Rbm25,
Sall1, Stag1, Slc25a24, Ndufaf1, Sc5d, Ptprr, Zfp385c, Adipor2, Prss53, Foxo1, Hemk2, Pde4b, Lcn6, Taar8b, Pde1a, Map2, Nmnat3, Aebp1, Uts2b, Pxk, Mrc2, Dpp9, Slc16a7, Tfrc, Slc17a4,
Fkbp4, Eya1, Cdca7, Clec7a, Ptpn6, Dhrs7b, Dcun1d1, Mrps31, Tnrc6a, Eif5a, Cfap58, Fam110d, Dleu7, Tle4, Lyst, Folh1, 2410137M14Rik, Taar2, Cnr1, Rnase2b, Mmp27, Zfp865, Trim3, Tcerg1, Kmt2b,
Hadh, Zfp945, Atg10, Atxn7l3b, Asb14, Uimc1, Slc25a51, Mat2a, Lxn, Vcp, Apol9a, Lrrc19, Baz2b, Stxbp5l, Map3k7cl, Zdhhc16, Exosc1, Rit2, Ccser2, Rpl3, Dnah6, Bcl7b, Mepe, Fignl1, Hspa14,
Cdnf, Slamf8, Samhd1, Kdm4c, Zfp821, Enpp3, Sytl4, Hoxc11, Tdp1, Efcab11, Zfp74, Lin7a, Bhlhe22, Grm7, Zfp488, Mlc1, Tmem134, Aip, Creb3l2, Il17d, Serpinb13, Tle3, Bmpr1b, Arvcf, Asb7,
Pak3, Npas4, Nxn, Thsd7a, Ostn, Srp9, Cdyl, Ip6k2, Vit, Actn4, Mlkl, Pla2g4f, Gng10, Tenm3, Ptch1, Mobp, Nras, Asph, Ralyl, Wac, Zfp143, Vmn2r112, Wwtr1, Mybpc1, Reep3,
Rrm1, Golga5, Cdh6, Hnrnpa1, Cdsn, Cbx5, Fzd2, Bche, Kif21a, Tspan33, Glipr1, H4f16, Chd1, Tecta, Cmklr2, Srrm2, Rarb, Tnrc18, Cstdc6, Lta4h, Stk35, H3c2, H2ac4, Sulf1, Ssc5d,
Vamp1, Kdg4, Jmjd1c, Ppp1r12a, Pcnx3, Map3k11, Ctbs, Rufy3, Hoxc12, Srgap1, Prmt8, Ptp4a2, Jak1, Igsf23, Ccdc181, Ago1, Ranbp2, Hdac9, H2-M10.1, Timm10, Sephs1, Adam18, Ube3c, Teddm2, Nkx1-1,
Galnt11, Pus10, Slc30a5, Opcml, Uba3, Krt39, Leprotl1, B230219D22Rik, Macroh2a1, Map1a, Olfml3, Magi1, Lyrm7, Ppm1k, Lsmem1, Cald1, Npy1r, Tnks2, Slco5a1, Selenbp1, Rasl11b, Pdia6, Ado, Pank3, Apobec3,
Thsd4, Herpud1, Rps6ka2, Ppfia2, Plch1, Krt9, Gabrg1, Top3a, Smcr8, Ltbp1, Ankrd40, Nr2f2, Cldn34b2, Prdm8, Taar8c, Fam110a, Sftpd, Irag2, Repin1, Tbca, Gng12, Nadk, Chrna6, Cck, Haus4,
Hoxd11, Nek1, Hsp90aa1, Plekhf2, Rab5b, Insl5, Dbx1, Kbtbd6, Gtf3c6, Lhx6, Madcam1, Slain1, Dennd4a, Ctnna3, Trp53bp1, Rccd1, Dnm2, Or8h8, Loxl2, Sox4, Zfp949, Rtcb, Reep2, Tpm3, Rapgef4,
Trp53bp2, Hes5, Zc3h6, Atp6v0a1, Gm5622, Mtg1, Lrguk, Lhfpl2, Cep41, Cep250, Got2, Ccdc42, Prkcg, Insig1, Patj, Garre1, Ankzf1, Pvr, Or5c1, Fyn, Rnf4, D630039A03Rik, Dmtn, Zc3h18, Zfhx4,
T2, Zfp707, Stk38l, Lnx1, Cntf, Cic, Slc6a12, Kctd15, Syncrip, Bri3bp, Shroom4, Zbed4, Peli1, Tmem65, Lmo4, Mideas, Rnf32, Atg2a, 2610042L04Rik, Mtnr1a, Kctd5, Rnf220, Or2d3b, Fam13c, Btbd17,
Abcg2, Srsf11, Osbp, Zfp354b, Ino80d, Zfp260, Ttk, Or8b46, Them4, Rpl5, Glipr1l3, Dsc2, Ckap2l, Plk1, Eef1akmt1, Cep162, Ngdn, Sh3bp5, Zbtb20, Cd24a, Zfp146, Fibp, Wnt5b, Slc25a25, Dstn,
Macf1, Krtap3-3, Ten1, Prdm11, Acox1, Akr1b1, Osbpl9, Tbl2, Hes6, Tbc1d16, Ccdc40, Ank2, H2bc14, Tfdp2, Epc1, Cdk19, Abi3bp, Ints14, Dhx40, Lrrtm4, Stau1, Stat3, Aptx, Samd8, Amz2,
Ralbp1, Piezo2, Lsm6, Tle6, Wfikkn1, Ccdc30, Pierce2, Ccpg1, Slc7a1, F2r, Ptgfr, Acadm, Bmx, Slc12a6, Trim24, Rasgrp2, Shc1, Cks1b, Cfap418, Ppard, Zfp672, Hoxa3, Ugt2b36, Arhgap9, Postn,
Prr11, Snrpn, Sdhaf2, Cpsf7, Fam135a, Tbce, Mcc, Cyp19a1, Wdr95, Zranb3, Zfp628, Etv6, Zfp1, Nedd9, Olfm4, Usp39, Ubxn10, Nrg4, Senp7, Mknk1, Hapln1, Lcmt1, Ccnt2, Zmat1, Efcab10,
Dctn1, Tyw1, Sbds, Cpap, Igsf11, Urm1, Ugt1a9, Fbxl7, 1700008O03Rik, Pik3r3, Maco1, Slc39a10, Rap2b, Wdr93, Pex11a, Neurog2, Akirin2, Fam117a, Itpr1, Sdc4, Cntn1, Zfp512b, Slc26a7, Nek3, Fam110b,
Dpp6, Atp6v0a2, Cracr2a, Cpeb3, Acsf3, Rxrg, Akr1b8, Chd7, Commd3, Or6c65, Mfsd2a, H2az2, Rbm12, Cpne1, Atad1, Nifk, Map3k5, Elovl6, Med6, Itprid2, Senp2, Nup93, Nfkb1, Mfsd8, Arfip1,
Smim40, Plec, Smad6, Elf2, Cdhr5, Bpifb3, Dcun1d4, Znrf3, Gadd45g, Ceacam18, Rbm46, 4833420G17Rik, 1700016H13Rik, Atp13a3, Smim18, Pou6f1, Micu3, Eva1b, Tspyl4, Pcm1, Cdh7, Gm6034, Tmx1, Mnd1, Gfod1,
Pcbp4, Phf21b, Or9s18, Phax, Aldh7a1, Fbxo16, Atat1, Gm20346, Tmcc1, Nhlh2, Axin2, Nsa2, Hmgn1, Gfm2, Nup35, Unc13a, Hspa9, Snx1, Rhot2, Kcnk2, Triml1, P4ha3, Ncoa7, Adam3, Trim31,
Phtf2, Myo1b, Sgip1, Rcan1, Myt1, Klk15, Mbd6, Sdf2l1, Meox1, Gm973, Ankrd22, Trappc2b, Ifna9, Gng2, Filip1, Chodl, Oga, Cstdc5, Mrfap1, Tbc1d9, Lin28b, Cdkal1, Adh5, Vmo1, Taf4,
Gsk3a, Rfx3, Sipa1l3, Dchs2, Selenop, Septin3, Pgk1, Abca8b, Ttc32, Sgo1, Gstcd, Gbp5, Cntn6, Dpt, Ppat, Paics, Leng9, Aig1, Sec22c, Plpp3, Lrrcc1, Camk2a, Dact1, Cpa2, Elavl2

Factor: Hoxc13 (homeobox C13)
